Relations of Homo sapiens KTN1 in curated interaction databases, through Pathway Commons

KTN1 interacts with ABI1 (IntAct/BioGRID) [PMID 23414517]; ACE2 (BioGRID) [PMID 34709727]; ADAM32 (IntAct/BioGRID) [PMID 28514442]; ADAR (BioGRID) [PMID 32433965]; ADRM1 (BioGRID) [PMID 34689164]; AGR2 (BioGRID) [PMID 30575818]; AKAP1 (IntAct/BioGRID) [PMID 30021884]; AKAP17A (IntAct/BioGRID) [PMID 30021884]; ANPEP (BioGRID) [PMID 34709727]; APEX1 (BioGRID) [PMID 28986522]; ARMCX2 (BioGRID) [PMID 31536960]; ARMCX3 (BioGRID) [PMID 31536960]; ARRB1 (IntAct/BioGRID) [PMID 17620599]; ASAP1 (BioGRID) [PMID 35831314]; ATF4 (IntAct/BioGRID) [PMID 30021884]; ATG13 (BioGRID) [PMID 35271311]; ATG16L1 (BioGRID) [PMID 30196744]; ATG4B (BioGRID) [PMID 35271311]; ATP2A1 (BioGRID) [PMID 34079125]; ATP6AP2 (IntAct/BioGRID) [PMID 26496610]; B3GAT1 (BioGRID) [PMID 34079125]; BCAP31 (IntAct/BioGRID) [PMID 30021884, 34079125]; BIRC3 (BioGRID) [PMID 30948266]; BMI1 (IntAct/BioGRID) [PMID 24457600, 34316702]; BNIP3 (IntAct/BioGRID) [PMID 25416956, 32296183].
KTN1 interacts with BORCS6 (IntAct/BioGRID) [PMID 26186194, 28514442, 33961781, 34079125]; CALM1 (BioGRID) [PMID 35271311]; CALM2 (BioGRID) [PMID 35271311]; CALM3 (BioGRID) [PMID 35271311]; CANX (IntAct/BioGRID) [PMID 29568061]; CAPN1 (IntAct/BioGRID) [PMID 28514442, 33961781]; CAPRIN1 (BioGRID) [PMID 29395067, 35271311]; CAPZA2 (BioGRID) [PMID 35831314]; CAPZB (BioGRID) [PMID 35271311]; CCNF (BioGRID) [PMID 36114006]; CD3G (IntAct/BioGRID) [PMID 32296183]; CD68 (IntAct/BioGRID) [PMID 32296183]; CDC37 (BioGRID) [PMID 35831314]; CDC42 (BioGRID/HPRD) [PMID 9535835, 31871319]; CDH1 (BioGRID) [PMID 25468996]; CDH2 (BioGRID) [PMID 22939629]; CDR2 (IntAct/BioGRID) [PMID 27173435, 28514442, 33961781]; CDR2L (BioGRID) [PMID 33961781]; CENPE (IntAct/BioGRID) [PMID 30021884]; CEP63 (IntAct) [PMID 35709258]; CFTR (IntAct) [PMID 26618866, 36012204]; CGAS (BioGRID) [PMID 30471916]; CIAO1 (BioGRID) [PMID 37689310]; CIT (BioGRID) [PMID 31586073]; CKAP4 (BioGRID) [PMID 34079125].
KTN1 interacts with CLEC4C (IntAct/BioGRID) [PMID 32296183]; CLEC4D (BioGRID) [PMID 34709727]; CLEC4E (BioGRID) [PMID 34709727]; CLEC7A (IntAct/BioGRID) [PMID 25416956]; CTCF (BioGRID) [PMID 35271311]; CTPS2 (BioGRID) [PMID 22863883]; CYLD (BioGRID) [PMID 31067453]; CYP2C9 (BioGRID) [PMID 34079125]; DCLRE1A (IntAct/BioGRID) [PMID 30021884]; DDR2 (IntAct/BioGRID) [PMID 35384245]; DDX6 (BioGRID) [PMID 35271311]; DERL1 (BioGRID) [PMID 34079125]; DHFR2 (BioGRID) [PMID 34079125]; DHX40 (BioGRID) [PMID 35831314]; DNAJC1 (BioGRID) [PMID 33957083]; DNAJC14 (BioGRID) [PMID 33957083]; DNAJC16 (BioGRID) [PMID 33957083]; DNAJC25 (BioGRID) [PMID 33957083]; DOT1L (BioGRID) [PMID 35850772]; DPP4 (BioGRID) [PMID 34709727]; DRG1 (BioGRID) [PMID 35271311]; DTNBP1 (IntAct/BioGRID) [PMID 26186194, 28514442, 33961781]; DYNLL1 (BioGRID) [PMID 33961781]; E2F4 (BioGRID) [PMID 35253629]; EEF1A2 (BioGRID) [PMID 33961781].
KTN1 interacts with EEF1D (IntAct/BioGRID/HPRD) [PMID 12773547, 28514442, 33029523, 33961781]; EEF1G (IntAct/BioGRID) [PMID 26186194, 28514442, 35271311]; EFTUD2 (BioGRID) [PMID 28515276]; EHD1 (BioGRID) [PMID 22863883]; EIF2S2 (IntAct/BioGRID) [PMID 30021884]; EIF2S3 (BioGRID) [PMID 35271311]; EIF3B (BioGRID) [PMID 35271311]; EIF3G (BioGRID) [PMID 35271311]; ELOVL5 (BioGRID) [PMID 34079125]; EMC2 (IntAct/BioGRID) [PMID 26496610]; EMC8 (BioGRID) [PMID 35271311]; EMC9 (BioGRID) [PMID 35271311]; EMD (BioGRID) [PMID 34079125]; ENY2 (BioGRID) [PMID 35271311]; ERGIC2 (BioGRID) [PMID 34079125]; ESR1 (IntAct/BioGRID) [PMID 31527615]; FAM167A (IntAct/BioGRID) [PMID 28514442]; FAM184A (IntAct/BioGRID) [PMID 30021884]; FBL (BioGRID) [PMID 34079125]; FBXW7 (BioGRID) [PMID 33658012]; FFAR2 (IntAct/BioGRID) [PMID 32296183]; FIS1 (BioGRID) [PMID 32877691]; FKBP5 (BioGRID) [PMID 35831314]; FKBP8 (BioGRID) [PMID 32877691]; FOXN1 (IntAct/BioGRID) [PMID 25609649].
KTN1 interacts with FRA10AC1 (IntAct/BioGRID) [PMID 30021884]; G3BP2 (BioGRID) [PMID 35271311]; GJA1 (BioGRID) [PMID 34079125]; GJD3 (BioGRID) [PMID 34079125]; GLE1 (IntAct) [PMID 24243016]; GOLT1B (IntAct/BioGRID) [PMID 26496610]; GRHL1 (IntAct) [PMID 35013237]; GSPT1 (BioGRID) [PMID 35271311]; H4C1 (BioGRID) [PMID 30804502]; H4C11 (BioGRID) [PMID 30804502]; H4C12 (BioGRID) [PMID 30804502]; H4C13 (BioGRID) [PMID 30804502]; H4C14 (BioGRID) [PMID 30804502]; H4C15 (BioGRID) [PMID 30804502]; H4C16 (BioGRID) [PMID 30804502]; H4C2 (BioGRID) [PMID 30804502]; H4C3 (BioGRID) [PMID 30804502]; H4C4 (BioGRID) [PMID 30804502]; H4C5 (BioGRID) [PMID 30804502]; H4C6 (BioGRID) [PMID 30804502]; H4C8 (BioGRID) [PMID 30804502]; H4C9 (BioGRID) [PMID 30804502]; HERC2 (BioGRID) [PMID 22261722]; HEXA (BioGRID) [PMID 22863883]; HMGB2 (BioGRID) [PMID 35271311].
KTN1 interacts with HNRNPA1L2 (IntAct/BioGRID) [PMID 30021884]; HRAS (IntAct) [PMID 30194290]; HSD17B11 (BioGRID) [PMID 34079125]; HSD3B7 (BioGRID) [PMID 34079125]; HSP90AA1 (BioGRID) [PMID 35831314]; HSP90AB1 (BioGRID) [PMID 35831314]; HSPA1A (BioGRID) [PMID 32687490]; HSPA1B (BioGRID) [PMID 32687490]; HSPA7 (BioGRID) [PMID 32687490]; HSPA8 (BioGRID) [PMID 32687490]; IFI16 (BioGRID) [PMID 31665637]; IFT20 (BioGRID) [PMID 29615496]; IGSF3 (BioGRID) [PMID 33961781]; IKBKE (IntAct/DIP/BioGRID/HPRD) [PMID 14743216]; IPPK (IntAct/BioGRID) [PMID 28514442]; JUN (IntAct) [PMID 25609649]; KIF20A (BioGRID) [PMID 31586073]; KIF5B (HPRD) [PMID 10913441]; KIR2DL3 (IntAct/BioGRID) [PMID 32296183]; KRAS (IntAct/BioGRID) [PMID 30194290]; KRT19 (BioGRID) [PMID 34079125]; LAMP1 (IntAct/BioGRID) [PMID 29568061, 34079125]; LAMP2 (BioGRID) [PMID 34079125]; LAMP3 (BioGRID) [PMID 34079125]; LGALS9 (BioGRID) [PMID 31995728].
KTN1 interacts with LHFPL5 (IntAct/BioGRID) [PMID 32296183]; LMAN1 (BioGRID) [PMID 34079125]; LMBR1L (BioGRID) [PMID 31073040]; LNPK (BioGRID) [PMID 34079125]; LPAR1 (IntAct/BioGRID) [PMID 26186194, 28514442]; LRRC59 (BioGRID) [PMID 32788342, 34079125]; LRRK2 (IntAct) [PMID 31046837]; M6PR (IntAct/BioGRID) [PMID 32296183]; MAPRE1 (BioGRID) [PMID 35271311]; MAPT (BioGRID) [PMID 36634849]; MEN1 (BioGRID) [PMID 35850772]; MEOX2 (IntAct/BioGRID) [PMID 25416956]; METAP2 (BioGRID) [PMID 35271311]; METTL14 (IntAct/BioGRID) [PMID 29507755]; MFSD14B (IntAct/BioGRID) [PMID 32296183]; MMGT1 (IntAct/BioGRID) [PMID 26496610]; MOB3C (BioGRID) [PMID 37536630]; MYC (BioGRID) [PMID 29467282]; MYCN (BioGRID) [PMID 35013218]; MYO9A (IntAct/BioGRID) [PMID 30021884]; NAA40 (BioGRID) [PMID 33916271]; NCAN (BioGRID) [PMID 35831314]; NCAPH (BioGRID) [PMID 35271311]; NCBP3 (IntAct) [PMID 32960270]; NDEL1 (IntAct/BioGRID) [PMID 28514442, 33961781].
KTN1 interacts with NEURL4 (IntAct/BioGRID) [PMID 22261722, 29426014]; NEUROD6 (IntAct/BioGRID) [PMID 30021884]; NFX1 (BioGRID) [PMID 31059266]; NPM1 (BioGRID) [PMID 23402259, 35271311]; NPM3 (BioGRID) [PMID 35271311]; NR3C1 (IntAct/BioGRID) [PMID 20195357, 31182584]; NRAS (IntAct/BioGRID) [PMID 30194290]; NTRK1 (BioGRID) [PMID 25921289]; NUF2 (BioGRID) [PMID 33961781]; NUP155 (BioGRID) [PMID 34079125]; OTULINL (BioGRID) [PMID 31056421]; PAAF1 (BioGRID) [PMID 35831314]; PANX1 (BioGRID) [PMID 34079125]; PDCD1LG2 (IntAct/BioGRID) [PMID 32296183]; PDHB (BioGRID) [PMID 35831314]; PDZD8 (BioGRID) [PMID 35271311]; PFN1 (BioGRID) [PMID 34079125]; PGAM5 (BioGRID) [PMID 31536960]; PHB1 (BioGRID) [PMID 27025967]; PHRF1 (IntAct/BioGRID) [PMID 30021884]; PKN2 (IntAct/BioGRID) [PMID 26496610]; PLEKHA4 (BioGRID) [PMID 31091453]; PLEKHA5 (IntAct/BioGRID) [PMID 20936779]; PPIE (BioGRID) [PMID 27684187]; PRC1 (BioGRID) [PMID 31586073].
KTN1 interacts with PSMA1 (BioGRID) [PMID 34689164]; PSMD7 (IntAct/BioGRID) [PMID 19615732, 26186194, 28514442, 33961781]; PSPC1 (BioGRID) [PMID 35271311]; PTGER3 (BioGRID) [PMID 26186194]; PTK2 (BioGRID) [PMID 34079125]; PTPN1 (BioGRID) [PMID 32877691]; PXMP2 (BioGRID) [PMID 34079125]; RAB11A (BioGRID) [PMID 34079125]; RAB3B (BioGRID) [PMID 34079125]; RAB4A (BioGRID) [PMID 34079125]; RAB5A (BioGRID) [PMID 34079125]; RAB5C (BioGRID) [PMID 34079125]; RAB7A (IntAct/BioGRID) [PMID 26496610, 34432599]; RAB9A (BioGRID) [PMID 34079125]; RAC1 (BioGRID/HPRD) [PMID 8769096]; RAC2 (BioGRID) [PMID 31871319]; RAC3 (BioGRID) [PMID 31871319]; RACK1 (BioGRID) [PMID 35271311]; RAF1 (IntAct/BioGRID) [PMID 36244648, 37045861]; RANBP9 (BioGRID) [PMID 35833506]; RARA (BioGRID) [PMID 23402259, 35271311]; RB1CC1 (BioGRID) [PMID 34226595]; RBM42 (BioGRID) [PMID 35271311]; RBM8A (BioGRID) [PMID 35271311]; REEP5 (BioGRID) [PMID 34079125].
KTN1 interacts with RETREG3 (IntAct/BioGRID) [PMID 26186194, 28514442]; RHBDD1 (BioGRID) [PMID 31177093]; RHBDF2 (BioGRID) [PMID 31177093]; RHOA (BioGRID/HPRD) [PMID 8769096, 11162552, 11689693, 12773565, 31871319]; RHOC (BioGRID) [PMID 31871319]; RHOD (BioGRID) [PMID 31871319]; RHOG (BioGRID/HPRD) [PMID 11162552, 11689693, 31871319]; RHOH (BioGRID) [PMID 31871319]; RIGI (BioGRID) [PMID 32513696]; RND2 (BioGRID) [PMID 31871319]; RND3 (BioGRID) [PMID 31871319]; RNF123 (BioGRID) [PMID 29676528]; RNF4 (BioGRID) [PMID 29180619]; RPA3 (BioGRID) [PMID 35831314]; RPL11 (BioGRID) [PMID 35271311]; RPL19 (BioGRID) [PMID 35271311]; RPL35 (BioGRID) [PMID 35271311]; RPL4 (BioGRID) [PMID 35271311]; RPL5 (BioGRID) [PMID 35271311]; RPN1 (BioGRID) [PMID 34079125]; RPN2 (BioGRID) [PMID 34079125]; RPS16 (BioGRID) [PMID 35271311]; RTCB (BioGRID) [PMID 35271311]; RTN4 (IntAct/BioGRID) [PMID 26186194, 28514442]; RYBP (IntAct) [PMID 34316702].
KTN1 interacts with SBDS (BioGRID) [PMID 35271311]; SCARB2 (IntAct/BioGRID) [PMID 30833792]; SEC61B (BioGRID) [PMID 34079125, 35271311]; SEC62 (BioGRID) [PMID 34079125]; SEC63 (BioGRID) [PMID 33957083]; SERBP1 (BioGRID) [PMID 34079125]; SFT2D1 (BioGRID) [PMID 33961781]; SGTA (IntAct/BioGRID) [PMID 25416956, 32296183]; SIRPA (BioGRID) [PMID 19299420]; SLC16A7 (IntAct/BioGRID) [PMID 30021884]; SLC25A46 (BioGRID) [PMID 32877691]; SNAPIN (BioGRID) [PMID 23414517]; SOCS6 (BioGRID) [PMID 28883622]; SPATA9 (IntAct/BioGRID) [PMID 30021884]; SPC25 (IntAct/BioGRID) [PMID 26186194, 28514442]; SPPL2B (IntAct/BioGRID) [PMID 28514442, 33961781]; SRP19 (BioGRID) [PMID 35271311]; SRP68 (BioGRID) [PMID 35271311]; SRP72 (BioGRID) [PMID 35271311]; SRP9 (BioGRID) [PMID 35271311]; SSR1 (BioGRID) [PMID 34079125]; SSX3 (IntAct/BioGRID) [PMID 28514442]; ST7 (BioGRID) [PMID 29395067]; STAU1 (BioGRID) [PMID 30948266, 36232890]; STIM1 (BioGRID) [PMID 34079125].
KTN1 interacts with STOM (IntAct/BioGRID) [PMID 32296183]; STX4 (BioGRID) [PMID 34079125]; STX6 (BioGRID) [PMID 34079125]; STX7 (BioGRID) [PMID 34079125]; SUSD3 (IntAct/BioGRID) [PMID 32296183]; SYNE4 (IntAct/BioGRID) [PMID 25416956]; SYNPR (IntAct/BioGRID) [PMID 32296183]; TACR3 (BioGRID) [PMID 33961781]; TCF7L2 (IntAct/BioGRID) [PMID 30833792]; TFRC (BioGRID) [PMID 34709727]; TGOLN2 (BioGRID) [PMID 35696571]; TIPARP (BioGRID) [PMID 35439318]; TMEM147 (BioGRID) [PMID 35271311]; TMEM17 (IntAct/BioGRID) [PMID 26638075]; TMEM179B (IntAct/BioGRID) [PMID 32296183]; TMEM216 (IntAct/BioGRID) [PMID 26638075]; TMEM237 (IntAct/BioGRID) [PMID 26638075]; TMPO (BioGRID) [PMID 34079125]; TMPRSS11B (BioGRID) [PMID 34709727]; TMPRSS2 (BioGRID) [PMID 34709727]; TMT1A (BioGRID) [PMID 34079125]; TNIP2 (BioGRID) [PMID 27609421]; TOP2A (BioGRID) [PMID 35271311]; TOP3B (BioGRID) [PMID 34709727]; TPT1 (BioGRID) [PMID 35271311].
KTN1 interacts with TRIM25 (BioGRID) [PMID 29117863]; TRIM33 (BioGRID) [PMID 36261009]; TRIM67 (BioGRID) [PMID 36215168]; TTN (IntAct/BioGRID) [PMID 30021884]; UBE2I (IntAct/BioGRID) [PMID 23414517]; UBE3A (IntAct) [PMID 29426014]; VAMP5 (IntAct/BioGRID) [PMID 30833792]; VPS35 (BioGRID) [PMID 35831314]; VTN (IntAct/BioGRID) [PMID 28514442, 33961781]; WARS1 (BioGRID) [PMID 22863883]; WDR5 (BioGRID) [PMID 33022573]; WWP1 (BioGRID) [PMID 35264565]; WWP2 (BioGRID) [PMID 31048545]; XRCC3 (IntAct/BioGRID) [PMID 26496610]; YIPF3 (IntAct/BioGRID) [PMID 28514442, 33961781]; ZCCHC17 (BioGRID) [PMID 35271311]; ZDHHC5 (IntAct) [PMID 31402609]; ZNF598 (BioGRID) [PMID 28685749]; ZRANB1 (BioGRID) [PMID 35944360].
KTN1 is in a complex with CDC37 (CORUM) [PMID 14743216]; FKBP5 (CORUM) [PMID 14743216]; HSP90AA1 (CORUM) [PMID 14743216]; HSP90AB1 (CORUM) [PMID 14743216]; IKBKE (CORUM) [PMID 14743216].